Compounds and their targets, Probes & Drugs
Organism: Homo sapiens

GSK317314A: PLK1 (biochemical pActivity 9.0); PLK3 (biochemical pActivity 7.46)
PD082696: PLK1 (biochemical pActivity 9.0); PLK3 (biochemical pActivity 7.8)
PD082133: PLK1 (cellular pActivity 8.38)
PD084274: PLK1 (cellular pActivity 8.52)
PD134335: PLK1 (cellular pActivity 8.66)
PD134337: PLK1 (cellular pActivity 8.82)
PD134339: PLK1 (cellular pActivity 8.89)
SB-334865: PLK1 (inhibitor; biochemical pActivity 5.85)
GW813349: PLK1 (inhibitor; biochemical pActivity 5.8; cellular pActivity 7.68)
GSK1024304: PLK1 (inhibitor; biochemical pActivity 5.99; cellular pActivity 7.46); FECH (inhibitor; biochemical pActivity 5.94); EIF5B (inhibitor; biochemical pActivity 5.77)
GSK1023156A: PLK1 (inhibitor; biochemical pActivity 6.09; cellular pActivity 7.96)
GSK1024306: PLK1 (inhibitor; biochemical pActivity 6.11; cellular pActivity 7.85); FECH (inhibitor; biochemical pActivity 5.67)
GSK317315A: PLK1 (inhibitor; biochemical pActivity 6.89; cellular pActivity 8.52); RIOK2 (inhibitor; biochemical pActivity 5.71); PLK3 (cellular pActivity 7.39)
plogosertib: PLK1 (inhibitor; biochemical pActivity 7.0)
compound 6 [PMID: 30125504]: PLK1 (inhibitor; biochemical pActivity 8.0); BRD4 (inhibitor; biochemical pActivity 5.59)
PMID19097784C2: PLK1 (inhibitor; biochemical pActivity 8.7)
MLN0905: PLK1 (inhibitor; biochemical pActivity 8.7; cellular pActivity 4.54)
TAK-960: PLK1 (inhibitor; biochemical pActivity 9.1; drug target)
MK-1496: PLK1 (inhibitor; drug target)
US8598172, 1: PLK2 (biochemical pActivity 5.95); PLK1 (biochemical pActivity 7.5); PLK3 (biochemical pActivity 5.89)
PD134166: PLK3 (biochemical pActivity 5.15); PLK1 (biochemical pActivity 7.03); PLK2 (biochemical pActivity 8.07)
PD134168: PLK3 (biochemical pActivity 5.35); PLK2 (biochemical pActivity 8.31); PLK1 (biochemical pActivity 7.21)
PD081791: PLK3 (biochemical pActivity 5.88); PLK1 (biochemical pActivity 7.38); PLK2 (biochemical pActivity 5.41)
PD083062: PLK3 (biochemical pActivity 5.92); PLK1 (biochemical pActivity 8.1); PLK2 (biochemical pActivity 5.47)
PD082999: PLK3 (biochemical pActivity 6.49); PLK1 (biochemical pActivity 8.31); PLK2 (biochemical pActivity 5.65)
PD080746: PLK3 (biochemical pActivity 6.9); PLK1 (biochemical pActivity 8.3)
GSK317315A: PLK3 (biochemical pActivity 7.39); PLK1 (biochemical pActivity 8.52)
PD084161: PLK3 (biochemical pActivity 7.4); PLK1 (biochemical pActivity 8.7)
PD081613: PLK3 (biochemical pActivity 7.89); PLK1 (biochemical pActivity 9.0)
PD085123: PLK3 (cellular pActivity 6.21); PLK1 (cellular pActivity 8.52)
PD084248: PLK3 (cellular pActivity 6.34); PLK1 (cellular pActivity 8.4)
PD082021: PLK3 (cellular pActivity 6.46); PLK1 (cellular pActivity 8.52)
PD081989: PLK3 (cellular pActivity 6.6); PLK1 (cellular pActivity 8.4)
PD084493: PLK3 (cellular pActivity 6.62); PLK1 (cellular pActivity 8.52)
GSK317314A: PLK3 (cellular pActivity 7.46); PLK1 (cellular pActivity 9.0)
SP5: PLK4 (biochemical pActivity 5.97; cellular pActivity 5.97)
SP6: PLK4 (biochemical pActivity 6.27; cellular pActivity 6.27)
SP21: PLK4 (biochemical pActivity 6.67; cellular pActivity 6.67)
SP7: PLK4 (biochemical pActivity 6.81; cellular pActivity 6.81)
SP8: PLK4 (biochemical pActivity 6.92; cellular pActivity 6.92)
